nitric oxide transport
Gallus gallus, Gene Ontology annotations

The directed movement of nitric oxide, nitrogen monoxide, into, out of or within a cell, or between cells, by means of some agent such as a transporter or pore.

Identifier: GO:0030185
Parent terms: is a nitrogen compound transport
Aspect: biological process
Evidence codes: IEA electronic annotation

Genes annotated directly (1):
- AQP1 (aquaporin 1): involved in, IEA
